Set: translation repressor activity
Species: Homo sapiens
Database: Harmonizome dataset GO Molecular Function Annotations
Description: Antagonizes ribosome-mediated translation of mRNA into a polypeptide. (Gene Ontology, GO_0030371)
Link: http://amigo.geneontology.org/amigo/term/GO:0030371
Set type: molecular function
Association: gene-molecular function associations from curated gene annotations
Measurement: association by literature curation

Genes (18):
- CELF1 (CUGBP Elav-like family member 1)
- CELF4 (CUGBP Elav-like family member 4)
- CIRBP (cold inducible RNA binding protein)
- CPEB1 (cytoplasmic polyadenylation element binding protein 1)
- CPEB2 (cytoplasmic polyadenylation element binding protein 2)
- CPEB3 (cytoplasmic polyadenylation element binding protein 3)
- EIF4EBP1 (eukaryotic translation initiation factor 4E binding protein 1)
- EIF4EBP2 (eukaryotic translation initiation factor 4E binding protein 2)
- EIF4EBP3 (eukaryotic translation initiation factor 4E binding protein 3)
- IREB2 (iron responsive element binding protein 2)
- NANOS1 (nanos C2HC-type zinc finger 1)
- PAIP2 (poly(A) binding protein interacting protein 2)
- PAIP2B (poly(A) binding protein interacting protein 2B)
- PURA (purine rich element binding protein A)
- RARA (retinoic acid receptor alpha)
- SAMD4A (sterile alpha motif domain containing 4A)
- TRIM71 (tripartite motif containing 71)
- ZNF540 (zinc finger protein 540)
